Organism: Candida albicans SC5314
Source: Gene Ontology annotations
Aspect: biological process
Evidence codes: IBA biological aspect of ancestor

Genes annotated directly (1):
- GDT1 (putative ribosome biosynthesis protein): involved in, IBA

GO term: Golgi calcium ion transport
The directed movement of calcium ions (Ca2+) into, out of or within the Golgi apparatus.
Identifier: GO:0032472
Synonyms: Golgi calcium transport
Parent terms: is a calcium ion transport
